SBK2 (SH3 domain binding kinase family member 2)
Homo sapiens, KEA3, GTEx.coexp library

Content: genes co-expressed with the kinase across GTEx samples

Co-expressed genes (300):
PAM, SLC4A3, OTOGL, MYL4, CISTR, NUBPL, AK1, PRADC1, EDA, HRC, PCOLCE2, PLPP7, UQCC2, LAPTM4B, CISD1, IGSF5, FAM78A, HTRA3, NDUFB1, IDI2-AS1, SLC41A1, ALPK2, DCUN1D2, MPC1, MTIF3,
ATP5F1C, CCDC141, KRABD3, IDH3A, DMAC1, SMIM30, INKA2-AS1, KLHL31, CSRP3, ACTC1, LRRFIP2, MIPEP, CASQ2, CYCS, TBX5, HCN4, MTHFR, PPP2R3B, NDUFA8, NDUFA1, TRAK1, WNK2, ATP5ME, CRIP2, MYBPHL,
RBPMS2, ACO2, FITM2, PRKAG2, GPD1L, NDUFAB1, PDHA1, ATP5MJ, BMP10, KRABD2, SSTR5-AS1, SLC25A4, LINC02547, NPPA, RBM20, NDUFV3, PRR32, TPM1, TNNI3, FAM216B, ATP2A2, PPARGC1A, UNC45B, YAF2, NAV2-AS2,
MYBPC3, KCNH2, RABGAP1L, SMPX, ATP5MC3, ASAH1, NDUFS6, C1orf105, MTUS2, POPDC2, CIB2, ADAMTS7, MYLK3, TMEM178B, NDUFB6, ATP5PO, TIMMDC1, FBLN2, CHRM2, NDUFB2, PCARE, GATA4, KCNA5, IMMT, MGAT5,
PAK6-AS1, KCNIP2, NDUFC1, MYOM3, NDUFS5, FBXO40, SLC25A11, LINC01128, ZNF385B, NES, NDUFA12, CORIN, DOK7, NDUFA13, MYOM1, MYOZ2, PXDNL, NDUFV1, RD3L, NALF2, HACD1, ADAMTSL2, LPAR3, TBX20, ME2,
OXCT2P1, FGF12, SCN5A, COX7B, LINC02517, SLC8A1, EXOG, MLYCD, MAPKAPK2, NUDT8, SGCG, CPT1B, GXYLT2, POTEI, LRMDA, PEBP4, ULK4, LINC02502, TIMM21, DESI1, HADHB, FITM1, NRTN, MPP3, FHOD3,
HHATL, WASHC2EP, PPIL1, ATP5PB, PKP2, DGLUCY, NKX2-6, MFN2, NDUFS8, PLA2G5, UQCRH, PDLIM5, CLGN, RYR2, GATB, FUNDC2, OR10P1, FABP3, MB, HSPB7, ATP5F1A, USP28, TENM2, LINC01880, UQCRB,
C14orf180, RHBDL3, PTDSS1, ANKRD1, TNNT2, UNC5B-AS1, SHD, ACTN2, SRL, WASHC2A, CRYAB, ASTN2, GPR22, MYL7, STYXL2, PRUNE1, UQCRC2, GJD2, TRIM55, KLHL7, CTSL3P, BAMBI, CHCHD10, FH, LRRC10,
ISOC1, ENG, COX7C, GOT1, CHRNE, COX8A, CSDC2, COMMD1, BOLA3, COG5, ATP5MF, EIF1B, CACNA1C-IT2, ATP5PF, CCDC8, TSPAN18, NKX2-5, RILPL1, MSRB2, MTCP1, NDUFB3, DIRAS1, ATP5MK, PRKACA, B3GALNT1,
NTN1, LINC01954, ATP5PD, LDB3, DAND5, NMRK2, CS, ATP5MG, PRDX2, GRXCR2, COXFA4, VWDE, MYOM2, UQCR11, RNF207, ATP5MC1, NDUFA6, MDH1, COX7A1, SSTR5, TNNI3K, MYH6, DHRS7C, UQCRFS1, ADGRD1,
CACNA2D3, PLCXD3, ASPG, NPPB, CYP2J2, TCAP, ITGB1BP2, PLN, SYNPO2L, CKMT2, ARMH3, GSG1L, MYZAP, LINC01479, NPY6RP, DYRK2, TMT1B, COX5B, COX5A, VSTM2L, TMEM182, VASH1, TECRL, ATP5F1B, COX6B1,
LINC00881, CPNE5, NEBL, LINC01629, NDUFA11, ADRB1, DKK3, HSPB2, LMOD2, SBK3, CDH2, NNT, NTMT2, BCO2, S100A1, SDHA, LINC00458, FILIP1, ADPRHL1, MIR208A, COX4I1, B3GLCT, HSPB3, ATAD1, TMOD1
